Set: cellular response to laminar fluid shear stress
Species: Homo sapiens
Database: Harmonizome dataset GO Biological Process Annotations
Description: Any process that results in a change in state or activity of a cell (in terms of movement, secretion, enzyme production, gene expression, etc.) as a result of a laminar fluid shear stress stimulus. Laminar fluid flow is the force acting on an object in a system where the fluid is moving across a solid surface in parallel layers. (Gene Ontology, GO_0071499)
Link: http://amigo.geneontology.org/amigo/term/GO:0071499
Set type: biological process
Association: gene-biological process associations from curated gene annotations
Measurement: association by literature curation

Genes (7):
SREBF2, KLF4, NFE2L2, MAPK7, KLF2, ASS1, MAP2K5
